# MARK3

Organism: Homo sapiens
Source: miEAA, NPInter precursor

microRNAs (2):
hsa-mir-196a-2, hsa-mir-448
